GO term: acetyl-CoA carboxylase complex
Species: Escherichia coli K-12
Database: Gene Ontology annotations
Description: A protein complex that catalyzes the first step in long-chain fatty acid biosynthesis. For example, in E. coli the complex is heterohexameric and composed of biotin carbonyl carrier protein, biotin carboxylase and the acetate CoA-transferase complex.
Identifier: GO:0009317
Synonyms: ACCase complex
Parent terms: is a catalytic complex; part of cytoplasm
Child terms with annotated genes: acetate CoA-transferase complex (2)
Aspect: cellular component
Evidence codes: IBA biological aspect of ancestor; IDA direct assay; IEA electronic annotation

Genes annotated directly (4):
- accA (acetyl-CoA carboxyltransferase subunit alpha): part of, IDA PMID:7678242; IEA; IBA
- accB (biotin carboxyl carrier protein): part of, IDA PMID:7678242; IEA
- accC (biotin carboxylase): part of, IDA PMID:7678242
- accD (acetyl-CoA carboxyltransferase subunit beta): part of, IDA PMID:7678242; IEA
